# small molecule transport: decreased (sulfite)

Organism: Saccharomyces cerevisiae S288C
Source: Saccharomyces Genome Database phenotype annotations

Genes whose perturbation gives this phenotype (1):
- SSU1 (Ssu1p): null, classical genetics PMID:10870099

Parent terms: is a small molecule transport: decreased
